Organism: Homo sapiens
Source: Probes & Drugs

Targets (60):
- ADORA3 (adenosine A3 receptor): biochemical pActivity 4.69
- ADRA1A (adrenoceptor alpha 1A): biochemical pActivity 8.82
- ADRA1B (adrenoceptor alpha 1B): biochemical pActivity 8.82
- ADRA1D (adrenoceptor alpha 1D): biochemical pActivity 8.82
- ADRA2A (adrenoceptor alpha 2A): biochemical pActivity 4.68
- ADRA2B (adrenoceptor alpha 2B): biochemical pActivity 4.68
- ADRA2C (adrenoceptor alpha 2C): biochemical pActivity 4.68
- ADRB1 (adrenoceptor beta 1): agonist; biochemical pActivity 7.0; cellular pActivity 8.5
- ADRB2 (adrenoceptor beta 2): agonist; biochemical pActivity 6.6; cellular pActivity 7.8
- ADRB3 (adrenoceptor beta 3): agonist; biochemical pActivity 6.2; cellular pActivity 7.66
- ALDOA (aldolase, fructose-bisphosphate A): biochemical pActivity 6.1
- ALOX15 (arachidonate 15-lipoxygenase): biochemical pActivity 5.75
- AMPC: biochemical pActivity 4.55
- BLM (BLM RecQ like helicase): biochemical pActivity 8.1
- DRD2 (dopamine receptor D2): cellular pActivity 4.62
- DRD3 (dopamine receptor D3): cellular pActivity 5.33
- DRD4 (dopamine receptor D4): cellular pActivity 5.54
- FBXO3 (F-box protein 3): biochemical pActivity 5.5
- FFP: biochemical pActivity 4.1
- GAA (alpha glucosidase): biochemical pActivity 5.5
- GRK2 (G protein-coupled receptor kinase 2): biochemical pActivity 6.7
- HSD17B10 (hydroxysteroid 17-beta dehydrogenase 10): biochemical pActivity 6.9
- HTR7 (5-hydroxytryptamine receptor 7): biochemical pActivity 5.22
- IL12B (interleukin 12B): modulator
- KDM4E (lysine demethylase 4E): biochemical pActivity 4.82
- MAPK1 (mitogen-activated protein kinase 1): biochemical pActivity 7.05
- MAPT (microtubule associated protein tau): biochemical pActivity 5.32
- MTOR (mechanistic target of rapamycin kinase): cellular pActivity 4.8
- PDE3A (phosphodiesterase 3A): biochemical pActivity 4.75
- PMP22 (peripheral myelin protein 22): biochemical pActivity 4.1
- POLB (DNA polymerase beta): biochemical pActivity 4.35
- PTPN11 (protein tyrosine phosphatase non-receptor type 11): biochemical pActivity 4.4
- RXFP1 (relaxin family peptide receptor 1): biochemical pActivity 5.5
- TAS2R1 (taste 2 receptor member 1): cellular pActivity 8.31
- TAS2R10 (taste 2 receptor member 10): cellular pActivity 8.31
- TAS2R13 (taste 2 receptor member 13): cellular pActivity 8.31
- TAS2R14 (taste 2 receptor member 14): cellular pActivity 8.31
- TAS2R16 (taste 2 receptor member 16): cellular pActivity 8.31
- TAS2R19 (taste 2 receptor member 19): cellular pActivity 8.31
- TAS2R20 (taste 2 receptor member 20): cellular pActivity 8.31
- TAS2R3 (taste 2 receptor member 3): cellular pActivity 8.31
- TAS2R30 (taste 2 receptor member 30): cellular pActivity 8.31
- TAS2R31 (taste 2 receptor member 31): cellular pActivity 8.31
- TAS2R38 (taste 2 receptor member 38): cellular pActivity 8.31
- TAS2R39 (taste 2 receptor member 39): cellular pActivity 8.31
- TAS2R4 (taste 2 receptor member 4): cellular pActivity 8.31
- TAS2R40 (taste 2 receptor member 40): cellular pActivity 8.31
- TAS2R41 (taste 2 receptor member 41): cellular pActivity 8.31
- TAS2R42 (taste 2 receptor member 42): cellular pActivity 8.31
- TAS2R43 (taste 2 receptor member 43): cellular pActivity 8.31
- TAS2R45 (taste 2 receptor member 45): cellular pActivity 8.31
- TAS2R46 (taste 2 receptor member 46): cellular pActivity 8.31
- TAS2R5 (taste 2 receptor member 5): cellular pActivity 8.31
- TAS2R50 (taste 2 receptor member 50): cellular pActivity 8.31
- TAS2R60 (taste 2 receptor member 60): cellular pActivity 8.31
- TAS2R7 (taste 2 receptor member 7): cellular pActivity 8.31
- TAS2R8 (taste 2 receptor member 8): cellular pActivity 8.31
- TAS2R9 (taste 2 receptor member 9): cellular pActivity 8.31
- TDP1 (tyrosyl-DNA phosphodiesterase 1): biochemical pActivity 5.15
- TSHR (thyroid stimulating hormone receptor): biochemical pActivity 6.4

Compound: isoprenaline
